Compound: CAY17c
Species: Homo sapiens
Database: Probes & Drugs

Targets (8):
- BRD4 (bromodomain containing 4): biochemical pActivity 5.96
- HDAC1 (histone deacetylase 1): biochemical pActivity 7.34
- HDAC6 (histone deacetylase 6): biochemical pActivity 7.14
- HDAC3 (histone deacetylase 3): biochemical pActivity 7.12
- HDAC8 (histone deacetylase 8): biochemical pActivity 6.78
- HDAC2 (histone deacetylase 2): biochemical pActivity 7.24
- BRD2 (bromodomain containing 2): cellular pActivity 4.79
- HDAC10 (histone deacetylase 10): biochemical pActivity 6.04
